# Meier-Gorlin syndrome 7

Organism: Rattus norvegicus
Source: Alliance of Genome Resources disease annotations
Evidence codes: IEA electronic annotation

A Meier-Gorlin syndrome that has material basis in homozygous or compound heterozygous mutation in the CDC45 gene on chromosome 22q11.

Associated genes (1):
- Cdc45 (cell division cycle 45): implicated via orthology, IEA based on CDC45 (Hsa)

Identifier: DOID:0080518
Synonyms: CDC45-RELATED CONDITION; MGORS7
Parent terms: is a autosomal recessive disease; is a Meier-Gorlin syndrome
